NCOA1 (nuclear receptor coactivator 1)
Homo sapiens, ChEA3 tissue library, other lower GI

Content: genes co-expressed with the factor in samples of this tissue

Co-expressed genes (300):
CNOT1, DENND5B, MYORG, APC, ATRN, NBAS, CASK, SETD2, GALC, CILK1, ALS2, NEO1, ANO6, RAPGEF2, USP24, DUSP16, FAT1, KDM3B, ARFGEF2, SLC35D1, LRPPRC, PRR14L, FLRT3, TCF20, PCNX1,
GAB1, DNAJC13, NR2C2, DSP, ECPAS, SCAF8, CRKL, CTNNB1, GNS, SUSD1, SEC24A, ZFYVE26, EP300, NSD1, EML4, DENND4C, ADAR, NELL2, ASH1L, ANKRD17, PPIP5K1, PPARA, LRBA, COPA, CTNND1,
SPG11, EPG5, BLTP1, DOP1A, ZNF189, CLCN5, MTMR4, UBR2, ATP2B1, KIF13A, KIF3B, KIDINS220, MED14, HEPH, DIP2B, NBR1, SP1, NFATC2, CLTC, FAM135A, VPS35, ATP8A1, ATP11B, BIVM-ERCC5, UBE3C,
MAPK1, SSX2IP, ACO1, ICE1, PSEN1, RMND5A, ERAP1, GLS, TFEC, AGO1, NCR3LG1, SEC31A, ARHGAP35, CEP350, PANK3, HERC1, PTPRK, GALNT1, ZNF609, NCOA2, AHNAK, HUWE1, TRIP12, EIF4B, TP53BP2,
SOX6, IGSF3, SPEN, SIK3, ATG2B, NUP98, NR3C1, LPGAT1, PRKG2, DST, ALDH18A1, MED12L, ARID1B, MAGI3, PAG1, EIF4EBP2, NEGR1, BMP5, ATE1, MPDZ, THRB, TRIM24, DMXL1, AGFG1, CHD8,
DHX9, PLAGL2, NPTN, B3GALT2, ERBIN, CPS1, IGF2R, CACNA1E, CAMK2D, IGF2BP3, SETX, ADD3, PDE3A, ERLIN2, DYNC1H1, EEIG2, MAPK14, NCOA4, LY75-CD302, KANSL1, UGT8, BMP2K, PDE4DIP, DOCK9, MYCBP2,
SEC23A, TRRAP, BIRC6, RRAGD, AGXT2, ZBTB38, ARHGEF9, MYO7A, SETD3, SCG2, GALNT8, TBC1D1, KIF1B, PRPF8, CCNG1, KMT2A, ENTPD7, PPP4R1, MUSK, CAST, VPS13A, DACH1, ARID2, CDC42BPA, RP11-407N17.3,
USP28, CLCN3, CRACD, PHF3, KAT6A, DENND11, BACH1, POFUT1, ZNF827, PLD1, MACROH2A1, ZBED6, SPTAN1, ATP8B1, SLCO4C1, ZBTB40, SLC7A7, DYRK1A, CLASP1, KDM4C, ANKRD50, EXOC2, GCNT1, MAN1A1, NCAPD2P1,
NEDD4L, SLC5A12, CFTR, PDE8A, STARD7, ZZZ3, KDM3A, C5, FOXJ3, RALGAPA1, FARP2, UBR4, CCDC93, DOCK1, RREB1, OLFM3, TSC1, COBLL1, HEATR5B, ADGRG4, SULT1B1, GPBP1L1, ADNP, MAP2K4, SESN1,
UGT3A1, SEMA6D, ZNF106, ZNF318, OAT, ARFGEF1, ANAPC1, NF1, TRIO, NHSL1, SULT1C2, IGF2BP1, GLCE, ENC1, AMER1, UBR5, JMJD1C, PARP4, MUC13, SOS2, BMPR1A, MYOM3, ADGRA3, EGF, OSBP2,
PLOD2, ZSWIM5, DCAF1, USP38, ACE2, TEX2, ASXL1, NECTIN3, LTA4H, SLC2A2, DDAH1, GNPDA1, RELCH, ZBTB5, ZCCHC14, ANKMY2, RNF169, RAF1, SPANXN3, HSPA8, AVL9, RAB3GAP2, PAH, SMLR1, PIK3R4,
APOB, CAMK4, PBX1, TRIM2, SCPEP1, USP34, EPHX2, UNC13B, NKX1-2, MARCHF6, PLCE1, MUC17, PRKDC, ISX, F2RL1, PARD3B, CDK13, TRAPPC11, WAPL, CKAP5, MAF, HNF4A, STX3, TMBIM6, SH3RF1
